# thorax

Organism: Homo sapiens
Source: TISSUES (Jensen lab), knowledge channel; confidence from 1 to 5
Aspect: BrendaTissueOBO

1: The part of the mammalian body between the neck and the abdomen; also: its cavity in which the heart and lungs lie. 2: The middle of the three chief divisions of the body of an insect; also: the corresponding part of a crustacean or an arachnid.

Genes annotated directly: confidence 4, UniProtKB-RC (840):
A1BG, AACS, ABCA13, ABCA7, ABCC11, ACACA, ACADSB, ACSM6, ACTC1, ACTG2, ACTR6, ACVR2A, ACYP1, ADA, ADA2, ADAM11, ADAMTS17, ADAT2, ADGRE1, ADGRG5, ADK, ADORA2A, ADPRH, ADPRM, AFG2B,
AGAP2, AGR2, AHSG, AIRE, AKIRIN1, AKR1D1, ALKBH3, ALKBH7, AMPH, AMZ2, ANGPTL4, ANKFY1, ANKRD17, ANO9, ANP32E, ANXA6, APBB1IP, APCDD1, APCDD1L, APIP, AQR, ARFGAP1, ARGLU1, ARHGAP8, ARL2BP,
ARL5A, ARL8A, ARMC10, ASCC2, ASCC3, ATAD3B, ATF2, ATG10, ATG16L1, ATG2A, ATG2B, ATP11B, ATP2A1, ATP2C1, ATP5MF, ATP5MG, ATP5PD, ATP6V1H, ATP8B2, ATXN3, AURKA, AZGP1, B3GALNT2, B3GNT7, B4DKV0_HUMAN,
BACC1, BAG1, BCL11B, BECN1, BEX2, BFSP1, BICDL1, BIN2, BIRC2, BIRC5, BLOC1S6, BMI1, BMP5, BRCA1, BRME1, BTAF1, BTC, BTN1A1, BTN3A2, BTN3A3, BUD31, C12orf57, C14orf93, C1orf115, C1orf159,
C3orf52, CALCOCO2, CALML4, CAMK4, CANT1, CARS2, CASP10, CASP4, CASP8, CBR1, CCAR1, CCDC107, CCL25, CCL27, CCM2, CCND3, CCNF, CCNG1, CCPG1, CCR2, CCR8, CCT4, CD163L1, CD164, CD1A,
CD1E, CD27, CD320, CD3E, CD4, CD5, CD99L2, CDC42EP1, CDIPT, CDK5R1, CDK7, CDKN2C, CDKN2D, CEL, CEP57, CEP76, CFAP298, CHAD, CHD3, CHEK1, CHEK2, CHRNA1, CHRNA3, CIP2A, CIZ1,
CKAP2L, CLCN7, CLDN7, CLEC3A, CLMN, CMC2, CMYA5, CNOT11, CNOT4, COA3, COG7, COIL, COL9A1, COLQ, COMMD4, COPS7A, COQ10A, COQ8A, COQ8B, CORO1A, CRISPLD2, CRYAB, CRYGS, CRYZL1, CSN1S1,
CSN2, CSN3, CSRNP3, CTNNBL1, CTSV, CTTN, CUL9, CUX1, CXCL12, CXCL16, CXCR3, CYB561, CYP2A6, CYP2C8, CYP2C9, CYP2U1, CYP4Z1, CYREN, CYTIP, DAAM1, DAZAP2, DBNL, DCAF7, DCST2, DCT,
DCTN5, DDR2, DDX19B, DDX43, DDX52, DEAF1, DENND1C, DEPTOR, DFFA, DHX35, DIP2A, DIPK2B, DIXDC1, DLG3, DLG4, DMAC1, DMC1, DNASE1L2, DNTT, DNTTIP1, DNTTIP2, DOC2A, DOCK7, DOK7, DONSON,
DRG2, DSEL, DUSP5, DYSF, E2F8, EDARADD, EDEM1, EEPD1, EFHD1, EIF4E2, EIF5A, ENTREP1, EOGT, EPN1, ERG, ERGIC3, ESCO1, ESCO2, ESF1, ESR1, ESR2, ESRP1, ESYT2, ETV7, EXOC2,
EXOC7, EXOSC10, EXOSC2, F2, F2RL2, F8WBD0_HUMAN, FABP3, FABP7, FASTKD1, FBH1, FBP1, FBXL12, FBXO3, FBXW2, FCHO1, FCSK, FERMT3, FERRY3, FGB, FGFR2, FGFR4, FGGY, FKBP3, FKBP4, FKBP5,
FLI1, FN3KRP, FOXA1, FOXN1, FOXR2, FUT7, FXR1, FXYD3, FYTTD1, GABARAPL1, GAL3ST4, GALNT6, GALT, GBP2, GET4, GFPT2, GGA2, GGT6, GHDC, GINS4, GLRX2, GNA13, GNAI2, GNGT2, GOLGA7,
GPA33, GPR132, GPR157, GPR183, GRAP2, GRB2, GRPR, GSDMD, GSDME, GSTK1, GSTT1, GTPBP8, GZMK, H1-3, H3C1, H3C10, H3C11, H3C12, H3C2, H3C3, H3C4, H3C6, H3C7, H3C8, H7BYR5_HUMAN,
HACL1, HAL, HBA1, HBA2, HCFC1, HCFC1R1, HDAC2, HHEX, HM13, HMCN2, HMGA1, HMMR, HNRNPD, HP, HPN, HPX, HSD17B12, HSPA9, HSPB1, ICOS, IFT22, IFT74, IFT80, IGFALS, IKBKB,
IKZF1, IKZF3, IL18R1, IL21R, IL22RA2, IL33R, IL38, IL4R, ILF2, IMPA1, INPP5K, IRAG2, ITGB5, ITIH1, ITIH5, ITK, ITM2A, ITPRID2, JARID2, JPT1, KCNAB1, KCNJ11, KCNJ5, KCTD17, KIAA1217,
KIF15, KLC2, KLHL6, KLRG2, KMT2C, KMT5A, KMT5B, KRT16, KRT19, KRT71, LAMA5, LAMP1, LAT, LDAF1, LEF1, LETM1, LGR6, LIG1, LIMS2, LIN7A, LIN9, LIPC, LMCD1, LMF2, LPAR6,
LRCH3, LRRC26, LSM14A, LTF, LY6E, LY75, LYSMD4, MACROD2, MAEA, MAGED2, MAGI3, MAGOH, MARS1, MARVELD3, MAST4, MAU2, MAX, MCL1, MCM10, MEOX1, METRNL, METTL21A, MFGE8, MIEF2, MIMS2,
MLPH, MLST8, MMP19, MPP1, MPP7, MR1, MRPL14, MRPL17, MRPL20, MRPL41, MRPS16, MRTFB, MTA1, MTA2, MTFMT, MTPAP, MTX2, MUC15, MUCL1, MXD3, MYBL2, MYBPC1, MYO18A, MZB1, NADSYN1,
NAGPA, NAP1L1, NAP1L2, NAT10, NBPF10, NBPF12, NBPF15, NBPF9, NCAPD2, NDUFA2, NEDD1, NEDD9, NEK2, NEK4, NEMF, NEU3, NEU4, NFKB2, NGFR, NHEJ1, NIN, NKIRAS2, NLRC4, NLRP6, NOD1,
NOD2, NOP16, NPHP3, NR1H2, NR2F2, NRIP1, NRP1, NRP2, NUDT1, NUTF2, OASL, OAZ3, ODF2L, OR56B1, ORAI1, ORC3, OSBPL11, OSGIN1, OVOL2, PARM1, PARP10, PARP15, PARP4, PARP9, PARPBP,
PARVA, PAX1, PCBP2, PDCD7, PDE7A, PDLIM7, PDRG1, PDZRN4, PELI1, PERP, PES1, PFDN1, PFDN5, PFKM, PGAP1, PGAP2, PGLYRP2, PGM2, PHB1, PHF6, PI4KA, PIGA, PIGM, PIK3C2B, PIK3C2G,
PIK3IP1, PITRM1, PKD2, PKN1, PLA2G2F, PLAGL1, PLCG1, PLD3, PLEKHA8, PLK4, PLP2, PLPP6, PLSCR4, PNN, PNPO, PODNL1, POLL, POP5, POU2F1, PPM1M, PPP1R12C, PPP1R14C, PQBP1, PRDM15, PRELID3A,
PREX2, PRICKLE3, PRKAA1, PRKD2, PRL, PRORP, PRPS1, PRR5, PRRC2C, PRSS16, PRXL2B, PSMB7, PSME3, PSME4, PTCD1, PTCRA, PTGES, PTMA, PTP4A2, PTPN6, PTPRCAP, PTPRR, PTPRU, PTTG1, PTTG1IP,
PUS1, QARS, QRSL1, RAB27A, RAB29, RAB34, RAB37, RAB4B, RABEP2, RABEPK, RABGAP1, RABGGTA, RAC1, RAD17, RAG2, RALB, RAN, RBCK1, RBM22, RBM38, RBM6, RBMX, RCAN1, RCC1, RDH5,
RGS1, RLIM, RMDN1, RNF111, RNF128, RNF135, RNF20, RNF207, RNF40, RNPS1, ROPN1B, RPE, RPL10, RPL24, RPL27, RPL30, RPL32, RPL36, RPL38, RPL7, RPLP2, RPP14, RPS11, RPS17, RPS19BP1,
RPS20, RPS24, RPUSD4, RRN3, RUBCN, RUFY4, RUVBL2, RWDD3, S100A2, S1PR5, SAMSN1, SCAI, SCD, SCML4, SCPEP1, SDC1, SDHC, SDR42E1, SEC24C, SEC62, SEPHS1, SEPTIN1, SERINC2, SERPINB5, SFI1,
SFXN1, SGK3, SGO1, SHC1, SHMT1, SIGLEC1, SIGLEC10, SIGMAR1, SIK3, SIMC1, SIT1, SIVA1, SKA1, SLA2, SLAMF8, SLC16A10, SLC16A11, SLC17A8, SLC19A1, SLC1A5, SLC24A5, SLC25A4, SLC35C1, SLC35E2B, SLC38A10,
SLC46A2, SLC52A3, SLC61A1, SLC6A14, SLCO1B1, SLMAP, SMC5, SMPD4, SNAI1, SNTB1, SNTB2, SNX20, SNX29, SORT1, SOX7, SPC24, SPDEF, SPHK1, SPIB, SPIDR, SPIN2B, SPN, SPTSSB, SREK1, SRP68,
SRPRA, SRSF5, ST6GAL1, ST6GALNAC2, STAG1, STAG2, STAP2, STARD9, STK16, SUCLG2, SUCO, SUN1, SVEP1, SYNE4, SYTL2, TBC1D10A, TBC1D16, TBC1D17, TBX6, TCF4, TCF7, TCOF1, TCTN1, TDO2, TESPA1,
TFAP2C, TFDP2, TGOLN2, THAP6, THEMIS, THEMIS2, THSD4, THUMPD2, TIGD5, TIMM8B, TLE1, TLR3, TMEM116, TMEM138, TMEM184B, TMEM198, TMEM256, TMEM51, TMEM63B, TMEM91, TMLHE, TMPO, TMSB10, TMTC1, TNFRSF18,
TNFSF11, TP53INP1, TPD52L2, TPGS1, TPRG1, TRADD, TRAF3, TRAF5, TRAIP, TRAM1, TREX1, TRIM16, TRIM21, TSPAN17, TUBB6, TUBD1, TUBG2, TUT4, TXNRD1, UBAP2L, UBE2F, UBE2L6, UBOX5, UBR4, UBTD2,
UCK1, UFM1, UGDH, UGT2B15, UMODL1, USB1, USE1, USP46, USP51, UVSSA, UXT, VDAC1, VEGFA, VMAC, VPS26C, VTCN1, VTI1A, VTN, WDR1, WDR59, WEE2, WHAMM, WNT10A, WNT3A, WNT4,
WNT7A, WNT7B, XAF1, XYLB, YWHAB, YY1AP1, ZACN, ZBTB45, ZC3H14, ZC3HC1, ZCCHC7, ZDHHC12, ZDHHC3, ZFP62, ZFYVE1, ZFYVE27, ZFYVE28, ZKSCAN2, ZMAT5, ZNF135, ZNF140, ZNF146, ZNF175, ZNF304, ZNF394,
ZNF467, ZNF485, ZNF574, ZNF615, ZNF620, ZNF668, ZNF675, ZNF696, ZNF788P, ZNF823, ZNF839, ZNHIT3, ZNHIT6, ZSCAN30, ZSCAN32

Identifier: BTO:0001368
Parent terms: part of trunk
Child terms with annotated genes: breast (414); thorax muscle (2); thymus (444)
